Compounds and their targets, Probes & Drugs
Organism: Homo sapiens

Isosorbide-di-(ethylcarbamate): ACHE (biochemical pActivity 5.19)
N-isobutylnorlitebamine: ACHE (biochemical pActivity 5.19)
PD181182: ACHE (biochemical pActivity 5.2); BCHE (biochemical pActivity 5.58)
DICENTRINE: ACHE (biochemical pActivity 5.21); BCHE (biochemical pActivity 4.58)
ACHE-IN-38: ACHE (biochemical pActivity 5.27)
Isosorbide-di-(4-nitrophenyl carbamate): ACHE (biochemical pActivity 5.27)
TRIMEDOXIME BROMIDE: ACHE (biochemical pActivity 5.28)
EB1: ACHE (biochemical pActivity 5.28); MKNK1 (biochemical pActivity 6.16); MKNK2 (cellular pActivity 5.03)
.DELTA.2-trans Eicosenoic Acid: ACHE (biochemical pActivity 5.3)
PD182584: ACHE (biochemical pActivity 5.3)
PSEUDOCOLUMBAMINE TRIFLUOROACETATE: ACHE (biochemical pActivity 5.3)
MR2938: ACHE (biochemical pActivity 5.3)
PD218682: ACHE (biochemical pActivity 5.3)
PD218047: ACHE (biochemical pActivity 5.31)
VANILLOLOSIDE: ACHE (biochemical pActivity 5.34)
PD182978: ACHE (biochemical pActivity 5.35)
Homoveratrole: ACHE (biochemical pActivity 5.36)
PD164982: ACHE (biochemical pActivity 5.38)
PD182932: ACHE (biochemical pActivity 5.38); BCHE (biochemical pActivity 5.06)
PD180256: ACHE (biochemical pActivity 5.43); BCHE (biochemical pActivity 5.42)
Norgalanthamine: ACHE (biochemical pActivity 5.46)
PD217677: ACHE (biochemical pActivity 5.5); BCHE (biochemical pActivity 5.03); APP (biochemical pActivity 4.97)
HLY78: ACHE (biochemical pActivity 5.52)
PD181210: ACHE (biochemical pActivity 5.54); BCHE (biochemical pActivity 5.84)
N-isopropylnorlitebamineN-methoiodide: ACHE (biochemical pActivity 5.55)
PD181214: ACHE (biochemical pActivity 5.55); BCHE (biochemical pActivity 6.1)
PD181174: ACHE (biochemical pActivity 5.57); BCHE (biochemical pActivity 5.08)
Aβ1–42 aggregation inhibitor 1: ACHE (biochemical pActivity 5.58); BCHE (biochemical pActivity 5.89)
PD180475: ACHE (biochemical pActivity 5.6)
PD243828: ACHE (biochemical pActivity 5.6)
PD181019: ACHE (biochemical pActivity 5.6); BCHE (biochemical pActivity 4.75)
ICX5600118: ACHE (biochemical pActivity 5.61)
AChE reactivator 2: ACHE (biochemical pActivity 5.64)
PD242218: ACHE (biochemical pActivity 5.67); BCHE (biochemical pActivity 4.64)
PD182926: ACHE (biochemical pActivity 5.72); BCHE (biochemical pActivity 5.57)
TURBINATINE: ACHE (biochemical pActivity 5.73)
PSEUDOPALMATINE TRIFLUOROACETATE: ACHE (biochemical pActivity 5.75)
PD180476: ACHE (biochemical pActivity 5.82)
PD236995: ACHE (biochemical pActivity 5.82)
Deoxy Donepezil (hydrochloride): ACHE (biochemical pActivity 5.84); BCHE (biochemical pActivity 5.19)
